Relations of Homo sapiens PAK2 in curated interaction databases, through Pathway Commons

PAK2 interacts with ABI1 (HPRD) [PMID 11956071]; ABI2 (IntAct/BioGRID) [PMID 32296183]; ABI3 (BioGRID/HPRD) [PMID 11956071]; ABL1 (BioGRID/HPRD) [PMID 11121037]; ACP1 (IntAct) [PMID 17353931]; ADAR (IntAct/BioGRID) [PMID 32707033]; AHCY (IntAct) [PMID 17353931]; AK2 (IntAct) [PMID 17353931]; AKT2 (BioGRID) [PMID 35831314]; ANXA2 (IntAct) [PMID 17353931]; AP2M1 (BioGRID) [PMID 35831314]; APEX1 (IntAct) [PMID 17353931]; APP (BioGRID) [PMID 21832049]; ARHGAP10 (HPRD) [PMID 15471851]; ARHGEF6 (IntAct/BioGRID/HPRD) [PMID 16374509, 28514442, 32203420, 32296183, 33961781, 35271311]; ARHGEF7 (IntAct/BioGRID/HPRD) [PMID 12226077, 16374509, 16787945, 26496610, 32203420, 33961781 and 1 more]; ATP6V0D1 (BioGRID) [PMID 35831314]; ATP6V1C1 (BioGRID) [PMID 35271311]; BCAR1 (BioGRID) [PMID 33001583]; BRAF (IntAct/BioGRID) [PMID 20936779]; BRD4 (BioGRID) [PMID 32416067]; BTF3 (IntAct) [PMID 17353931]; BUD13 (BioGRID) [PMID 33961781]; CALR (IntAct) [PMID 17353931]; CAPN1 (BioGRID) [PMID 35831314].
PAK2 interacts with CAPNS1 (BioGRID) [PMID 22863883]; CASP3 (IntAct/BioGRID/HPRD) [PMID 9786869, 25241761]; CASP7 (IntAct) [PMID 21555521]; CDC42 (IntAct/BioGRID/HPRD) [PMID 9535855, 9822598, 10320322, 17353931, 20696164, 20936779 and 5 more]; CDH1 (BioGRID) [PMID 25468996]; CDKN2AIP (IntAct/BioGRID) [PMID 26496610]; CFTR (IntAct) [PMID 36012204]; CKB (BioGRID) [PMID 22863883]; CLTC (BioGRID) [PMID 35831314]; COLGALT1 (BioGRID) [PMID 35831314]; CPSF6 (IntAct) [PMID 17353931]; CS (IntAct/BioGRID) [PMID 32707033]; CSDE1 (IntAct) [PMID 17353931]; CTTN (IntAct) [PMID 18344974]; CUL5 (BioGRID) [PMID 35831314]; DHX36 (BioGRID) [PMID 35831314]; DISC1 (IntAct) [PMID 31413325]; DOCK2 (BioGRID) [PMID 12176041]; DPYSL2 (BioGRID) [PMID 35831314]; DSCR9 (IntAct) [PMID 35914814]; DST (IntAct/BioGRID) [PMID 20936779]; ECHS1 (IntAct) [PMID 17353931]; ECM1 (IntAct/BioGRID) [PMID 32707033]; EEF2 (BioGRID) [PMID 22863883]; EGFR (IntAct/BioGRID) [PMID 35384245].
PAK2 interacts with EIF3I (IntAct) [PMID 17353931]; EIF4B (BioGRID/HPRD) [PMID 16281055, 35831314]; EIF4E (IntAct) [PMID 17353931]; EIF4G1 (IntAct/HPRD) [PMID 16281055, 17353931]; ELAVL1 (BioGRID) [PMID 19322201]; EP300 (IntAct/BioGRID) [PMID 20936779]; EPHA5 (IntAct/BioGRID) [PMID 32707033]; ERO1A (BioGRID) [PMID 35831314]; ERP44 (BioGRID) [PMID 22863883]; FAM24B (BioGRID) [PMID 33961781]; FBXO28 (IntAct/BioGRID) [PMID 26496610, 28514442, 33961781, 35271311]; FBXO32 (BioGRID) [PMID 33462405]; FGB (IntAct/BioGRID) [PMID 28514442, 33961781]; FGFR1 (IntAct/BioGRID) [PMID 35384245]; FGFR4 (IntAct/BioGRID) [PMID 35384245]; FLNB (BioGRID) [PMID 35831314]; FOXO1 (BioGRID) [PMID 36964488]; FSCN1 (BioGRID) [PMID 31298480]; FSD1 (IntAct/BioGRID) [PMID 26186194, 28514442, 33961781]; FYN (IntAct/HPRD) [PMID 16374509]; G6PD (BioGRID) [PMID 22863883, 35831314]; GANAB (IntAct) [PMID 17353931]; GAPDH (BioGRID) [PMID 35831314]; GDI1 (BioGRID) [PMID 26344197]; GDI2 (IntAct) [PMID 17353931].
PAK2 interacts with GIT1 (IntAct/BioGRID) [PMID 16787945, 17353931, 26496610, 32707033, 35271311]; GIT2 (IntAct/BioGRID) [PMID 17353931, 26496610, 35271311]; GLB1 (BioGRID) [PMID 35831314]; GMPS (BioGRID) [PMID 35831314]; GOT2 (IntAct) [PMID 17353931]; GRB2 (IntAct/HPRD) [PMID 16374509]; GSK3B (BioGRID) [PMID 30711629]; GSTM3 (IntAct) [PMID 17353931]; H4C1 (BioGRID) [PMID 21724829]; H4C11 (BioGRID) [PMID 21724829]; H4C12 (BioGRID) [PMID 21724829]; H4C13 (BioGRID) [PMID 21724829]; H4C14 (BioGRID) [PMID 21724829]; H4C15 (BioGRID) [PMID 21724829]; H4C16 (BioGRID) [PMID 21724829]; H4C2 (BioGRID) [PMID 21724829]; H4C3 (BioGRID) [PMID 21724829]; H4C4 (BioGRID) [PMID 21724829]; H4C5 (BioGRID) [PMID 21724829]; H4C6 (BioGRID) [PMID 21724829]; H4C8 (BioGRID) [PMID 21724829]; H4C9 (BioGRID) [PMID 21724829]; HCK (IntAct/BioGRID/HPRD) [PMID 16374509]; HNRNPA3 (BioGRID) [PMID 35831314]; HNRNPL (BioGRID) [PMID 35831314].
PAK2 interacts with HNRNPM (BioGRID) [PMID 35831314]; HSPA1A (BioGRID) [PMID 33961781]; HSPA1B (BioGRID) [PMID 33961781]; HSPA2 (BioGRID) [PMID 33961781]; HSPA5 (BioGRID) [PMID 15908432]; HSPA7 (BioGRID) [PMID 33961781]; HSPA8 (BioGRID) [PMID 35831314]; HTT (IntAct) [PMID 19240112]; ICAM1 (IntAct/BioGRID) [PMID 28514442, 33961781]; ILKAP (BioGRID) [PMID 26344197]; IMMT (IntAct/BioGRID) [PMID 32707033]; ISOC1 (BioGRID) [PMID 22863883]; KEAP1 (IntAct) [PMID 35044719]; KIAA1549 (BioGRID) [PMID 20936779]; KIF14 (BioGRID) [PMID 31586073]; KIFAP3 (IntAct/BioGRID) [PMID 28514442, 33961781]; KRAS (BioGRID) [PMID 34079125]; KRT18 (BioGRID) [PMID 35831314]; LCK (BioGRID/HPRD) [PMID 16374509]; LDHB (BioGRID) [PMID 22863883]; LIMK1 (IntAct/HPRD) [PMID 16837009]; LPXN (IntAct/BioGRID) [PMID 28514442, 33961781]; LRPAP1 (BioGRID) [PMID 35831314]; LRRK2 (IntAct) [PMID 31046837]; LYN (IntAct/HPRD) [PMID 16374509].
PAK2 interacts with MAPK1 (HPRD) [PMID 15031289]; MAPK14 (BioGRID) [PMID 18586681]; MAPK3 (BioGRID/HPRD) [PMID 12226077, 26344197]; MAPK4 (BioGRID) [PMID 33961781]; MAPT (IntAct) [PMID 26269332, 35063084]; MCM3 (IntAct/BioGRID) [PMID 17353931]; MKNK1 (IntAct/BioGRID/HPRD) [PMID 15234964, 25241761]; MOB3C (BioGRID) [PMID 37536630]; MYC (BIND/BioGRID) [PMID 14749374, 16081735]; MYH10 (IntAct/BioGRID) [PMID 17353931]; MYL2 (BioGRID/HPRD) [PMID 10047984]; MYLK (HPRD) [PMID 10748018]; MYO6 (BioGRID) [PMID 26344197]; NAA40 (BioGRID) [PMID 33916271]; NAPA (BioGRID) [PMID 35271311]; NCK1 (IntAct/BioGRID/HPRD) [PMID 11160719, 16374509, 32296183, 33961781]; NCK2 (IntAct/BioGRID) [PMID 26186194, 28514442, 32296183, 33961781, 35271311]; NFE2L1 (IntAct) [PMID 35044719]; NHERF2 (BioGRID) [PMID 33961781]; NIBAN2 (BioGRID) [PMID 35831314]; NPEPPS (BioGRID) [PMID 22863883]; NPHP1 (HPRD) [PMID 16374509]; NR2C2 (BioGRID) [PMID 30463901]; NTRK1 (BioGRID) [PMID 25921289]; NUDC (IntAct) [PMID 17353931].
PAK2 interacts with NUP50 (BioGRID) [PMID 35831314]; OCRL (IntAct/BioGRID) [PMID 28514442, 33961781]; OGT (BioGRID) [PMID 32994395]; OPTN (BioGRID) [PMID 31723608]; OR10H3 (IntAct/BioGRID) [PMID 26186194, 28514442, 33961781]; P4HB (IntAct) [PMID 17353931]; PACSIN3 (HPRD) [PMID 16374509]; PAFAH1B1 (BioGRID) [PMID 22863883]; PAK1 (IntAct/BioGRID) [PMID 23455922, 31980649, 32707033]; PCMT1 (IntAct) [PMID 17353931]; PDIA3 (BioGRID) [PMID 26344197]; PDK1 (BioGRID) [PMID 33961781]; PEBP1 (IntAct) [PMID 17353931]; PEPD (BioGRID) [PMID 35831314]; PFAS (BioGRID) [PMID 22863883]; PGRMC1 (IntAct) [PMID 17353931]; PHB2 (HPRD) [PMID 16374509]; PIN1 (IntAct) [PMID 17353931]; PKM (IntAct) [PMID 24606918]; PLAA (BioGRID) [PMID 26344197]; PLK2 (IntAct/BioGRID) [PMID 26186194, 28514442, 33961781]; PML (BioGRID) [PMID 34795231]; PPM1A (BioGRID) [PMID 18586681]; PPP1CA (BioGRID) [PMID 23828041]; PPP1CB (BioGRID) [PMID 23828041].
PAK2 interacts with PPP2R2B (IntAct) [PMID 17353931]; PRKAR1A (BioGRID) [PMID 35831314]; PRKN (BioGRID) [PMID 35509820, 35987950]; PRRC2C (BioGRID) [PMID 35831314]; PSMA1 (IntAct) [PMID 17353931]; PSMA2 (IntAct) [PMID 17353931]; PSMB7 (IntAct) [PMID 17353931]; PSMC3 (BioGRID) [PMID 35831314]; PSMD13 (IntAct) [PMID 17353931]; PSME1 (BioGRID) [PMID 26344197]; PXN (IntAct/BioGRID) [PMID 31980649, 34079125]; RAB8A (IntAct) [PMID 32227113]; RAC1 (IntAct/BioGRID/HPRD) [PMID 9535855, 19264842, 20696164, 20936779, 22705156, 31871319 and 1 more]; RAC2 (BioGRID) [PMID 12176041, 31871319]; RAC3 (BioGRID) [PMID 31871319]; RAF1 (IntAct/BioGRID/HPRD) [PMID 15886202, 16837009]; RAP1B (IntAct) [PMID 17353931]; RGS4 (BioGRID) [PMID 33961781]; RHOA (BioGRID) [PMID 31871319]; RHOB (BioGRID) [PMID 31871319, 34079125]; RHOC (BioGRID) [PMID 31871319]; RHOF (BioGRID) [PMID 31871319]; RHOG (BioGRID) [PMID 31871319]; RHOH (BioGRID) [PMID 31871319]; RHOJ (IntAct/BioGRID) [PMID 25416956, 26186194, 28514442, 31871319, 32296183, 33961781].
PAK2 interacts with RHOQ (BioGRID) [PMID 31871319]; RHOU (IntAct/BioGRID) [PMID 31871319, 32707033]; RHOV (BioGRID) [PMID 31871319]; RIOK3 (BioGRID) [PMID 21988832]; RPA1 (BioGRID) [PMID 35831314]; RPL23A (IntAct) [PMID 17353931]; RPL24 (IntAct) [PMID 17353931]; RPL32 (IntAct) [PMID 17353931]; RPS6 (HPRD) [PMID 1985906]; RRM1 (BioGRID) [PMID 35831314]; SCLT1 (IntAct/BioGRID) [PMID 26638075]; SCLY (BioGRID) [PMID 22863883]; SCRIB (BioGRID) [PMID 33961781, 35271311]; SEPTIN2 (IntAct) [PMID 17353931]; SERF2 (BioGRID) [PMID 33961781]; SERPINH1 (BioGRID) [PMID 35831314]; SETX (BioGRID) [PMID 33961781]; SFN (BioGRID) [PMID 22863883]; SH3GL2 (HPRD) [PMID 16374509]; SH3KBP1 (BioGRID/HPRD) [PMID 12829691]; SH3PXD2A (IntAct) [PMID 16374509]; SH3RF1 (IntAct/HPRD) [PMID 16374509]; SH3RF3 (IntAct/BioGRID/HPRD) [PMID 16374509]; SKP1 (IntAct/BioGRID) [PMID 26496610]; SNRNP27 (IntAct/BioGRID) [PMID 28514442, 33961781].
PAK2 interacts with SNW1 (BioGRID) [PMID 35831314]; SNX9 (HPRD) [PMID 16374509]; SOD2 (IntAct) [PMID 17353931]; SORBS1 (IntAct/HPRD) [PMID 16374509]; SORBS2 (IntAct/HPRD) [PMID 16374509]; SORBS3 (IntAct/BioGRID/HPRD) [PMID 16374509, 21516116, 25416956]; SOX2 (IntAct/BioGRID) [PMID 26186194, 28514442, 33961781]; SPANXN4 (BioGRID) [PMID 33961781]; SRC (IntAct/BioGRID/HPRD) [PMID 12215529, 16374509]; STAT1 (BioGRID) [PMID 26344197]; STAU1 (BioGRID) [PMID 36232890]; STX6 (HPRD) [PMID 16374509]; SUGT1 (BioGRID) [PMID 35831314]; SUMO1 (BioGRID) [PMID 33961781]; SYN1 (HPRD) [PMID 10571231]; SYNCRIP (BioGRID) [PMID 35831314]; TAX1BP3 (BioGRID) [PMID 33961781]; TGM2 (BioGRID) [PMID 22863883]; THOC3 (BioGRID) [PMID 26344197]; TIPARP (BioGRID) [PMID 35439318]; TLR9 (BioGRID) [PMID 30277474]; TNK2 (IntAct) [PMID 20696164]; TRAF2 (BioGRID) [PMID 35831314]; TRIM28 (IntAct) [PMID 17353931]; TRIM67 (BioGRID) [PMID 36215168].
PAK2 interacts with UBE2R2 (BioGRID) [PMID 22863883]; UBE2V1 (IntAct) [PMID 17353931]; UBFD1 (BioGRID) [PMID 22863883]; USP47 (IntAct/BioGRID) [PMID 28514442]; VIM (HPRD) [PMID 11895474]; YBX1 (BioGRID) [PMID 35831314]; YES1 (IntAct/HPRD) [PMID 16374509]; YWHAB (BioGRID) [PMID 22863883]; YWHAE (BioGRID) [PMID 22863883]; YWHAG (BioGRID) [PMID 22863883, 35271311]; YWHAH (BioGRID) [PMID 22863883]; YWHAZ (BioGRID) [PMID 22863883, 35831314]; ZFYVE19 (BioGRID) [PMID 22863883]; ZRANB1 (BioGRID) [PMID 35944360].